CREBBP
Homo sapiens, miEAA, NPInter mature

microRNAs (32):
- hsa-miR-634
- hsa-miR-3163
- hsa-miR-320c
- hsa-miR-7-2-3p
- hsa-miR-100-5p
- hsa-miR-526b-3p
- hsa-miR-381-3p
- hsa-miR-320d
- hsa-miR-520d-3p
- hsa-miR-769-3p
- hsa-miR-186-3p
- hsa-miR-1264
- hsa-miR-548c-3p
- hsa-miR-300
- hsa-miR-9-3p
- hsa-miR-7-1-3p
- hsa-miR-374b-3p
- hsa-miR-125b-5p
- hsa-miR-374a-3p
- hsa-miR-524-3p
- hsa-miR-3148
- hsa-miR-409-3p
- hsa-miR-1226-3p
- hsa-miR-100-3p
- hsa-miR-431-3p
- hsa-miR-4429
- hsa-miR-191-3p
- hsa-miR-139-3p
- hsa-miR-142-3p
- hsa-miR-320b
- hsa-miR-1283
- hsa-miR-924
